Toll Like Receptor 7/8 (TLR7/8) Cascade
Homo sapiens, Harmonizome dataset Reactome Pathways 2014

Link: http://www.reactome.org/PathwayBrowser/#/R-HSA-168181
Set type: pathway

Genes (88):
AGER, APP, ATF1, ATF2, CDK1, CHUK, CREB1, DHX36, DHX9, DUSP3, DUSP4, DUSP6, DUSP7, ECSIT, ELK1, FOS, HMGB1, IKBKB, IKBKG, IL6, IL6R, IL6ST, IRAK1, IRAK2, IRAK4,
IRF7, JAK1, JAK2, JUN, MAP2K1, MAP2K2, MAP2K3, MAP2K4, MAP2K6, MAP2K7, MAP3K1, MAP3K7, MAPK1, MAPK10, MAPK11, MAPK14, MAPK3, MAPK7, MAPK8, MAPK9, MAPKAPK2, MAPKAPK3, MEF2A, MEF2C, MYD88,
NFKB1, NFKB2, NFKBIA, NFKBIB, NOD1, NOD2, PELI1, PELI2, PELI3, PPP2CA, PPP2CB, PPP2R1A, PPP2R1B, PPP2R5D, PTPN11, RELA, RIPK2, RPS27A, RPS6KA1, RPS6KA2, RPS6KA3, RPS6KA5, S100A12, S100B, SAA1,
TAB1, TAB2, TAB3, TLR7, TLR8, TLR9, TRAF6, TYK2, UBA52, UBB, UBC, UBE2N, UBE2V1
